Chlamydia trachomatis D/UW-3/CX: curated Gene Ontology annotations
Source: UniProt-GOA
Evidence codes: EXP inferred from experiment; IDA direct assay; IGI genetic interaction; IPI physical interaction; ISS sequence or structural similarity

chorismate biosynthetic process (biological process, GO:0009423)
- aroE (Shikimate biosynthesis protein AroDE): involved in, ISS

fatty acid elongation (biological process, GO:0030497)
- fabG (3-oxoacyl-[acyl-carrier-protein] reductase FabG): involved in, ISS

lipid A biosynthetic process (biological process, GO:0009245)
- lpxG (UDP-2,3-diacylglucosamine pyrophosphatase LpxG): involved in, IGI with UniProtKB:P43341 PMID:27006461

protein deneddylation (biological process, GO:0000338)
- cdu2 (Deubiquitinase and deneddylase Dub2): involved in, IDA PMID:16824101
- cdu1 (Deubiquitinase and deneddylase Dub1): involved in, IDA PMID:16824101

protein deubiquitination (biological process, GO:0016579)
- cdu2: involved in, IDA PMID:16824101
- cdu1: involved in, IDA PMID:16824101

shikimate metabolic process (biological process, GO:0019632)
- aroE: involved in, ISS

symbiont-mediated disruption of host tissue (biological process, GO:0141146)
- CT_166 (Adherence factor): involved in, EXP PMID:20360858

symbiont-mediated generation of symbiont replication vacuole (biological process, GO:0141213)
- CT_005 (Uncharacterized protein CT_005): involved in, EXP PMID:29078338

symbiont-mediated perturbation of host cell endomembrane system (biological process, GO:0052025)
- CT_105 (Uncharacterized protein): involved in, EXP PMID:30992493

symbiont-mediated perturbation of host cytoskeleton (biological process, GO:0052039)
- tsp (PDZ domain-containing protein): involved in, EXP PMID:24838663

symbiont-mediated perturbation of host vacuole organization (biological process, GO:0044075)
- CT_229 (Uncharacterized protein): involved in, EXP PMID:30893609

symbiont-mediated suppression of host tumor necrosis factor-mediated signaling pathway (biological process, GO:0141072)
- CT_610 (4-aminobenzoate synthase): involved in, EXP PMID:11805081

3-dehydroquinate dehydratase activity (molecular function, GO:0003855)
- aroE: enables, ISS

3-dehydroquinate synthase activity (molecular function, GO:0003856)
- aroB (3-dehydroquinate synthase): enables, ISS

3-oxoacyl-[acyl-carrier-protein] reductase (NADPH) activity (molecular function, GO:0004316)
- fabG: enables, ISS

CTP synthase activity (molecular function, GO:0003883)
- pyrG (CTP synthase): enables, EXP PMID:8951811

L,L-diaminopimelate:2-oxoglutarate transaminase activity (molecular function, GO:0010285)
- dapL (LL-diaminopimelate aminotransferase): enables, IDA PMID:17093042

NAD binding (molecular function, GO:0051287)
- gap (Glyceraldehyde-3-phosphate dehydrogenase): enables, ISS

NADP binding (molecular function, GO:0050661)
- aroE: enables, ISS
- fabG: enables, ISS

SH2 domain binding (molecular function, GO:0042169)
- tarP (Translocated actin-recruiting phosphoprotein): enables, IPI with UniProtKB:P42684 PMID:20624904; enables, IPI with UniProtKB:Q92529 PMID:20624904; enables, IPI with UniProtKB:P00519 PMID:20624904

UDP-2,3-diacylglucosamine hydrolase activity (molecular function, GO:0008758)
- lpxG: enables, IDA PMID:27006461

cysteine-type deubiquitinase activity (molecular function, GO:0004843)
- cdu2: enables, IDA PMID:16824101
- cdu1: enables, IDA PMID:16824101

deNEDDylase activity (molecular function, GO:0019784)
- cdu2: enables, IDA PMID:16824101
- cdu1: enables, IDA PMID:16824101

flavin transferase activity (molecular function, GO:7770036)
- apbE (FAD:protein FMN transferase): enables, ISS

glyceraldehyde-3-phosphate dehydrogenase (NAD+) (phosphorylating) activity (molecular function, GO:0004365)
- gap: enables, ISS

identical protein binding (molecular function, GO:0042802)
- CT_670 (Type III secretion T3S chaperone): enables, IPI with UniProtKB:O84677 PMID:20348249
- CT_666 (Uncharacterized protein CT_666): enables, IPI with UniProtKB:O84673 PMID:18165300

phosphatidate cytidylyltransferase activity (molecular function, GO:0004605)
- cdsA (Phosphatidate cytidylyltransferase): enables, ISS

phosphoenolpyruvate-protein phosphotransferase activity (molecular function, GO:0008965)
- ptsI (Phosphoenolpyruvate-protein phosphotransferase): enables, ISS

protein binding (molecular function, GO:0005515)
- sigA (RNA polymerase sigma factor SigA): enables, IPI with UniProtKB:A0A0H3MHH0 PMID:23027952
- CT_670: enables, IPI with UniProtKB:O84678 PMID:20348249
- CT_671 (Uncharacterized protein CT_671): enables, IPI with UniProtKB:O84677 PMID:20348249
- incM (Inclusion membrane protein M): enables, IPI with UniProtKB:Q8IYE0 PMID:30094225
- incE (Inclusion membrane protein E): enables, IPI with UniProtKB:Q9D8U8 PMID:26118995; enables, IPI with UniProtKB:Q9UNH7 PMID:26118995

protein serine kinase activity (molecular function, GO:0106310)
- pkn1 (Serine/threonine-protein kinase Pkn1): enables, ISS

pyridoxal phosphate binding (molecular function, GO:0030170)
- dapL: enables, IDA PMID:21722650; enables, IDA PMID:17093042

serine-type endopeptidase activity (molecular function, GO:0004252)
- htrA (Probable periplasmic serine endoprotease DegP-like): enables, ISS

shikimate 3-dehydrogenase (NADP+) activity (molecular function, GO:0004764)
- aroE: enables, ISS

transaldolase activity (molecular function, GO:0004801)
- tal (Transaldolase): enables, ISS

cell surface (cellular component, GO:0009986)
- artJ (Probable ABC transporter arginine-binding protein ArtJ): located in, EXP PMID:20592031

cytoplasm (cellular component, GO:0005737)
- aroB: located in, ISS
- dnaN (Beta sliding clamp): located in, ISS

extracellular region (cellular component, GO:0005576)
- artJ: located in, EXP PMID:20592031
- cdu2: located in, ISS
- CT_610: located in, EXP PMID:11805081
- cdu1: located in, ISS
- incF (Inclusion membrane protein F): located in, ISS
- incD (Inclusion membrane protein D): located in, ISS
- incG (Inclusion membrane protein G): located in, ISS
- incE: located in, ISS
- incA (Inclusion membrane protein A): located in, ISS

host cell cytoplasm (cellular component, GO:0030430)
- CT_610: located in, EXP PMID:11805081

outer membrane-bounded periplasmic space (cellular component, GO:0030288)
- htrA: located in, ISS

pathogen-containing vacuole lumen (cellular component, GO:0140222)
- incM: located in, IDA PMID:36877064

pathogen-containing vacuole membrane (cellular component, GO:0140221)
- incM: located in, IDA PMID:30094225; located in, IDA PMID:36877064
- incG: located in, IDA PMID:11260479
- incA: located in, IDA PMID:11402010

periplasmic space (cellular component, GO:0042597)
- tolB (Protein TolB homolog): located in, ISS
- CT_415 (Putative metal-binding protein CT_415): located in, ISS
- ytgA (Metal-binding protein YtgA): located in, EXP PMID:19556290

plasma membrane (cellular component, GO:0005886)
- murJ (Probable lipid II flippase MurJ): located in, ISS
- yajC (Sec translocon accessory complex subunit YajC): located in, ISS
- apbE: located in, ISS
